# GUAUCCG

Organism: Homo sapiens
Source: miEAA, miRBase Seed family mature

microRNAs (1):
- hsa-miR-3713
